Organism: Homo sapiens
Source: Rat Genome Database disease ontology annotations
Evidence codes: IAGP association of genotype and phenotype; ISS sequence or structural similarity

Genes annotated directly (1):
- POMT1 (protein O-mannosyltransferase 1): IAGP from OMIM; IAGP from ClinVar PMID:12369018; IAGP from ClinVar PMID:15637732; 9 more

Genes annotated directly: ISS from MouseDO (5):
B4GAT1, POMGNT1, FKRP, FKTN, LARGE1

Disease: muscular dystrophy-dystroglycanopathy type B1
A congenital muscular dystrophy characterized by muscle weakness, cognitive impairment and brain abnormalities and has material basis in mutation to the POMT1 gene that encodes O-mannosyltransferase.
Identifier: DOID:0050588
Synonyms: CMD due to dystroglycanopathy; congenital muscular dystrophy-dystroglycanopathy with impaired intellectual development, type B1; congenital muscular dystrophy, POMT1-related; MDDGB1; MUSCULAR DYSTROPHY-DYSTROGLYCANOPATHY (CONGENITAL WITH IMPAIRED INTELLECTUAL DEVELOPMENT), TYPE B, 1; muscular dystrophy-dystroglycanopathy (congenital with impaired intellectual impairment), type B, 1
Parent terms: is a autosomal recessive disease; is a muscular dystrophy-dystroglycanopathy type B; is a intellectual disability
